# GO0042472 inner ear morphogenesis

Organism: Mus musculus
Source: miEAA, miRWalk GO mature

microRNAs (31):
- mmu-let-7b-5p
- mmu-miR-134-5p
- mmu-miR-136-5p
- mmu-miR-141-3p
- mmu-miR-15a-5p
- mmu-miR-16-5p
- mmu-miR-17-5p
- mmu-miR-181a-5p
- mmu-miR-182-5p
- mmu-miR-190a-5p
- mmu-miR-194-5p
- mmu-miR-19b-3p
- mmu-miR-200a-3p
- mmu-miR-21a-5p
- mmu-miR-24-3p
- mmu-miR-26a-5p
- mmu-miR-29a-3p
- mmu-miR-29b-3p
- mmu-miR-29c-3p
- mmu-miR-301b-3p
- mmu-miR-30e-5p
- mmu-miR-31-5p
- mmu-miR-324-3p
- mmu-miR-340-5p
- mmu-miR-34a-5p
- mmu-miR-34b-5p
- mmu-miR-362-5p
- mmu-miR-425-5p
- mmu-miR-758-3p
- mmu-miR-7b-5p
- mmu-miR-9-5p
